GO term: recombinational repair
Species: Candida parapsilosis CDC317
Database: Gene Ontology annotations
Description: A DNA repair process that involves the exchange, reciprocal or nonreciprocal, of genetic material between the broken DNA molecule and a homologous DNA region.
Identifier: GO:0000725
Parent terms: is a DNA repair; is a DNA recombination
Child terms with annotated genes: double-strand break repair via homologous recombination (11); recombinational interstrand cross-link repair (2)
Aspect: biological process
Evidence codes: IEA electronic annotation

Genes annotated directly (1):
- CPAR2_405610 (DNA helicase): acts upstream of or within, IEA

Further genes annotated to more specific terms (11):
CPAR2_101090 CPAR2_402350 CPAR2_603660 DLH1 MCM6 MMS21 MPH1 MRE11 RAD1 RAD51 SMC5
